Organism: Homo sapiens
Source: DGIdb

Targets (5):
- BRAF (B-Raf proto-oncogene, serine/threonine kinase): inhibitor; ChEMBL, GuideToPharmacology, JAX-CKB, TTD
- RAF1 (Raf-1 proto-oncogene, serine/threonine kinase): inhibitor; GuideToPharmacology
- EML4 (EMAP like 4): JAX-CKB
- RET (ret proto-oncogene): inhibitor; CIViC, ChEMBL, JAX-CKB, TTD
- EGFR (epidermal growth factor receptor): inhibitor; ChEMBL

Compound: AGERAFENIB
